Organism: Homo sapiens
Source: GenCC gene-disease validity submissions

Genes (1):
- GDF6 (growth differentiation factor 6): strong (autosomal dominant, Labcorp Genetics (formerly Invitae)) PMID:617898 PMID:12606286

Disease: multiple synostoses syndrome 4
Identifier: MONDO:0054752
